Abnormal Brain Morphology (MP:0002152)
Mus musculus, Enrichr library KOMP2 Mouse Phenotypes 2022

Set type: genes associated with a phenotype
Resource: https://www.mousephenotype.org/

Genes (74):
Tph2, Arhgef15, Gdf6, Arl5c, Polrmt, Bhlha9, Ubqln4, Kcng4, Phf20l1, Fbxl3, Spast, Celsr1, Fbn2, Trabd2b, Scube1, Dusp8, Tle3, Serping1, Slc25a18, Crlf2, Nav1, Cabp4, Egfl8, Gal3st1, Ptgis,
Arhgef2, Psen2, Spred1, Sox4, Casp2, Notum, Il20rb, Nampt, Dlg5, Twist1, Fmc1, Fmo5, Sbf1, Lifr, Grik5, Gnptg, Mc5r, Gpc1, Cnpy4, Fkbp11, Lrrcc1, Ebf2, Tnfrsf11b, Tmem237, Cd36,
Mapk6, Adgb, Tmem63c, Bag5, Zdhhc3, Msi2, Gpr83, Sox21, Wnt10b, Bmp6, Prkd2, Naa10, Id3, Zbtb16, Slc29a3, Cfap57, Pdcd6ip, Pdk2, Ivl, Ncoa1, Rtn4rl2, Sox2, Pax6, Chsy1
